microRNA set: COL6A5
Species: Homo sapiens
Database: miEAA, miRTarBase mature

microRNAs (1):
hsa-miR-335-5p
